Organism: Schizosaccharomyces pombe
Source: PomBase single-locus phenotype annotations

Genes whose perturbation gives this phenotype (6):
- ctr1 (protein ctr1): ctr1delta (deletion, gel electrophoresis) PMID:24210919
- gih35 (ATP-dependent RNA helicase): gih35delta (deletion, quantitative PCR) PMID:36361590
- gpl1 (Gpl1-Gih35-Wdr83 complex RNA-binding subunit): gpl1delta (deletion, quantitative PCR) PMID:36361590
- mamRNA: mamRNA-BPmut (nucleotide_mutation, Overexpression, gel electrophoresis) PMID:40185772; mamRNA-BP+3'SSmut (nucleotide_mutation, Overexpression, gel electrophoresis) PMID:40185772; mamRNA-5'SSmut (nucleotide_mutation, Overexpression, gel electrophoresis) PMID:40185772; 2 more
- ppr10 (protein Ppr10): ppr10delta (deletion, quantitative PCR) PMID:33049028
- wdr83 (WD repeat-containing protein): wdr83delta (deletion, quantitative PCR) PMID:36361590

Further genes annotated to more specific terms (60):
aar2, bmc1, bpb1, cay1, cdc28, cdc5, crp79, cwf10, cwf11, cwf12, cwf15, cwf19, cwf2, cyp1, dre4, dsk1, gem8, hub1, mnh1, mpn1, mtl1, nrl1, pac1, pht1, prp1,
prp10, prp11, prp12, prp16, prp17, prp2, prp22, prp3, prp31, prp4, prp5, pwi1, rbm10, red1, rna14, rrp6, rtf2, saf1, saf5, sde2, slu7, smn1, snoZ30, snu1, snu4,
spo14, SPOM_SPAC1705.02, SPOM_SPAC30D11.14C, swc5, swr1, tls1, tom70, uaf2, uap2, wbp4

Phenotype: decreased RNA splicing, via splicosome
A cellular process phenotype observed in the vegetative growth phase of the life cycle in which the occurrence of RNA splicing is decreased. All RNA splicing may be increased, or splicing of one or more specific RNA molecules may be selectively affected.
Identifier: FYPO:0003040
Synonyms: decreased RNA splicing during vegetative growth; decreased RNA splicing, via transesterification reactions with bulged adenosine as nucleophile; reduced RNA splicing
Parent terms: is a abnormal RNA splicing, via spliceosome
Child terms with annotated genes: decreased mRNA splicing, via spliceosome (63); decreased snRNA splicing (18); decreased splicing of long introns (1)
